YWHAE
Homo sapiens, miEAA, NPInter mature

microRNAs (172):
hsa-miR-100-5p hsa-miR-103a-2-5p hsa-miR-105-3p hsa-miR-10b-3p hsa-miR-1207-3p hsa-miR-1208 hsa-miR-1224-3p hsa-miR-1243 hsa-miR-1249-3p hsa-miR-1253 hsa-miR-1255a hsa-miR-1256 hsa-miR-125a-3p hsa-miR-1264 hsa-miR-1271-5p hsa-miR-1286 hsa-miR-129-5p hsa-miR-1290 hsa-miR-1293 hsa-miR-1297 hsa-miR-1323 hsa-miR-135a-5p hsa-miR-135b-3p hsa-miR-136-3p hsa-miR-140-3p
hsa-miR-141-3p hsa-miR-146a-3p hsa-miR-146b-3p hsa-miR-149-3p hsa-miR-151a-3p hsa-miR-151b hsa-miR-154-3p hsa-miR-155-3p hsa-miR-15a-3p hsa-miR-15b-3p hsa-miR-16-1-3p hsa-miR-181a-3p hsa-miR-182-3p hsa-miR-186-3p hsa-miR-1915-3p hsa-miR-194-3p hsa-miR-195-3p hsa-miR-199a-3p hsa-miR-199b-3p hsa-miR-200a-3p hsa-miR-205-3p hsa-miR-205-5p hsa-miR-2052 hsa-miR-2053 hsa-miR-2114-3p
hsa-miR-219a-2-3p hsa-miR-221-3p hsa-miR-222-3p hsa-miR-224-5p hsa-miR-26a-2-3p hsa-miR-26b-3p hsa-miR-29a-3p hsa-miR-29b-1-5p hsa-miR-29b-2-5p hsa-miR-29c-3p hsa-miR-301a-3p hsa-miR-301b-3p hsa-miR-302b-3p hsa-miR-302d-3p hsa-miR-3065-3p hsa-miR-30a-3p hsa-miR-30c-1-3p hsa-miR-30c-2-3p hsa-miR-30d-3p hsa-miR-30e-3p hsa-miR-31-3p hsa-miR-3119 hsa-miR-3120-3p hsa-miR-3129-5p hsa-miR-3133
hsa-miR-3140-3p hsa-miR-3148 hsa-miR-3150a-3p hsa-miR-3170 hsa-miR-3173-3p hsa-miR-3183 hsa-miR-32-3p hsa-miR-320a-3p hsa-miR-320b hsa-miR-320c hsa-miR-320d hsa-miR-323a-3p hsa-miR-338-3p hsa-miR-33a-3p hsa-miR-371a-3p hsa-miR-376a-5p hsa-miR-377-3p hsa-miR-380-3p hsa-miR-382-5p hsa-miR-409-3p hsa-miR-424-3p hsa-miR-4251 hsa-miR-4261 hsa-miR-4271 hsa-miR-4275
hsa-miR-4276 hsa-miR-4278 hsa-miR-4303 hsa-miR-4307 hsa-miR-4315 hsa-miR-4324 hsa-miR-4327 hsa-miR-4329 hsa-miR-4330 hsa-miR-4465 hsa-miR-450b-3p hsa-miR-452-3p hsa-miR-4644 hsa-miR-466 hsa-miR-485-3p hsa-miR-486-3p hsa-miR-490-3p hsa-miR-493-5p hsa-miR-494-3p hsa-miR-497-3p hsa-miR-498-5p hsa-miR-503-5p hsa-miR-513c-5p hsa-miR-514b-3p hsa-miR-517-5p
hsa-miR-532-3p hsa-miR-545-3p hsa-miR-548a-3p hsa-miR-548b-3p hsa-miR-548c-3p hsa-miR-548d-3p hsa-miR-548e-3p hsa-miR-548f-3p hsa-miR-548g-3p hsa-miR-548o-3p hsa-miR-548p hsa-miR-548t-5p hsa-miR-548x-3p hsa-miR-561-3p hsa-miR-569 hsa-miR-570-3p hsa-miR-571 hsa-miR-579-3p hsa-miR-582-3p hsa-miR-583 hsa-miR-587 hsa-miR-589-3p hsa-miR-590-3p hsa-miR-607 hsa-miR-608
hsa-miR-615-3p hsa-miR-625-3p hsa-miR-634 hsa-miR-644a hsa-miR-646 hsa-miR-653-5p hsa-miR-758-3p hsa-miR-765 hsa-miR-767-3p hsa-miR-769-3p hsa-miR-770-5p hsa-miR-873-5p hsa-miR-876-3p hsa-miR-877-3p hsa-miR-885-3p hsa-miR-892a hsa-miR-922 hsa-miR-936 hsa-miR-939-5p hsa-miR-940 hsa-miR-96-3p hsa-miR-98-5p
